Gene set: tbx5
Organism: Homo sapiens
Source: Harmonizome dataset GeneRIF Biological Term Annotations
Set type: biological term
Association: gene-biological term associations from literature-supported statements describing functions of genes
Measurement: association by literature curation
T-box 5. This gene is a member of a phylogenetically conserved family of genes that share a common DNA-binding domain, the T-box. T-box genes encode transcription factors involved in the regulation of developmental processes. This gene is closely linked to related family member T-box 3 (ulnar mammary syndrome) on human chromosome 12. The encoded protein may play a role in heart development and specification of limb identity. Mutations in this gene have been associated with Holt-Oram syndrome, a developmental disorder affecting the heart and upper limbs. Several transcript variants encoding different isoforms have been described for this gene. [provided by RefSeq, Jul 2008] (NCBI Entrez Gene Database, 6910)

Genes (12):
BMP4, CTNNB1, GATA4, GDF7, HDAC3, MIR10A, MIR10B, NKX2-5, SHOX2, SRSF2, TBX5, YAP1
